Organism: Mus musculus
Source: miEAA, miRTarBase mature

microRNAs (2):
- mmu-miR-5125
- mmu-miR-3110-5p

microRNA set: Pxmp4
